# membrane depolarization during cardiac muscle cell action potential

Organism: Homo sapiens
Source: Harmonizome dataset GO Biological Process Annotations
Set type: biological process
Association: gene-biological process associations from curated gene annotations
Measurement: association by literature curation

The process in which cardiac muscle cell membrane potential changes in the depolarizing direction from the negative resting potential towards the positive membrane potential that will be the peak of the action potential. (Gene Ontology, GO_0086012)

Genes (10):
ANK2, ATP1A2, CACNA1D, KCNJ2, SCN1B, SCN2B, SCN3B, SCN4B, SCN5A, SLC8A1

Link: http://amigo.geneontology.org/amigo/term/GO:0086012
